Organism: Homo sapiens
Source: Harmonizome dataset COMPARTMENTS Text-mining Protein Localization Evidence Scores
Set type: cellular component
Association: protein-cellular component associations from automated text-mining of biomedical literature
Measurement: association by text-mining

Genes (80):
VCL, DMD, CMYA5, TLN2, DAG1, SYNM, SPTB, DCTN4, NEB, POMK, LIMS2, TLN1, LIMS3, RAVER1, CSRP3, TTN, ANK3, OBSCN, CRIP3, MEF2A, SGCG, SVIL, SORBS1, FLNC, PTK2,
ITGB1, PXN, ANK1, SGCA, DYSF, SNTG1, ACTG1, ANK2, UQCRC1, NOS1, PDLIM3, BHLHE22, LAMA3, AKAP1, UTRN, UNC45B, SGCD, CAV3, PARVB, TRIM32, DNM2, ILK, COL13A1, DES, MYOZ1,
FXR2, BBOX1, FKRP, NDUFA9, LAMA2, SDC4, ATP5F1A, PTBP1, SNTA1, NCK2, NCK1, PLEC, FERMT2, AKAP12, LTBR, PARVA, HMOX2, ARHGAP21, ZYX, CTNNB1, FN1, KCNQ2, GFAP, ACTB, CDH2,
SDHA, RAPSN, CENPF, MYEF2, ACTN2

Gene set: costamere
Regular periodic sub membranous arrays of vinculin in skeletal and cardiac muscle cells, these arrays link Z-discs to the sarcolemma and are associated with links to extracellular matrix. (Gene Ontology, GO_0043034)
